CCDC7 (Homo sapiens): relations recorded in curated interaction databases

CCDC7 interacts with APBB1 (IntAct) [PMID 24284412]; CIAO1 (IntAct/BioGRID/HPRD) [PMID 16189514]; EWSR1 (IntAct/BioGRID/HPRD) [PMID 16189514]; HTT (IntAct) [PMID 32814053]; ITGA6 (IntAct/BioGRID) [PMID 30021884]; KLHL20 (IntAct/BioGRID) [PMID 30021884]; LOXL2 (BioGRID) [PMID 31409639]; NXF1 (IntAct/BioGRID) [PMID 32296183]; PLXNA1 (IntAct/BioGRID) [PMID 30021884]; PTEN (BioGRID) [PMID 30631154]; RAD21 (BioGRID) [PMID 22145905]; UBQLN2 (BioGRID) [PMID 30442662]; VIRMA (BioGRID) [PMID 29507755]; ZDHHC17 (IntAct/BioGRID) [PMID 24705354]; ZRANB1 (BioGRID) [PMID 35944360].